Organism: Macaca mulatta
Source: Gene Ontology annotations
Aspect: biological process
Evidence codes: IEA electronic annotation

Genes annotated directly (1):
- LCT (lactase): involved in, IEA

GO term: quercetin catabolic process
The chemical reactions and pathways resulting in the breakdown of quercetin.
Identifier: GO:1901733
Synonyms: quercetin breakdown; quercetin catabolism; quercetin degradation
Parent terms: is a flavonoid catabolic process; is a flavone metabolic process
